Organism: Homo sapiens
Source: Harmonizome dataset CTD Gene-Chemical Interactions
Set type: chemical
Association: gene-chemical associations by manual literature curation
Measurement: association by literature curation

Genes (136):
TAGLN, EDN1, HSPA5, HPSE, DES, NAPSA, GSK3B, SOD2, HMOX1, NPHS1, CTSD, SYNPO, TGFB1, VCL, ACTR3, FLT1, CTSB, AQP3, UCP3, ECE1, ECHS1, LCN2, ITGA3, DDN, BCL2L1,
GSTP1, LGALS1, BMP7, PPP1R12A, APOA4, ATP1A1, ILK, WTIP, TP53, GNAQ, SCNN1B, GNRH1, NEDD4L, AQP2, SLC9A3, SRC, PTGS2, GPX1, SPP1, C9, CTSH, MME, ETFB, VEGFA, REN,
APOA1, PPARG, CDKN1A, MAPK1, ACMSD, ITGB1, MT-CO1, ACTB, CCL2, CORIN, AGXT2, CAT, ETFA, ACTR2, MAPK8, C5, BCHE, TJP1, PTPRO, LHB, CLDN6, ICAM1, APOB, CGB3, SCNN1G,
RBBP7, HSD11B2, HSPD1, SCNN1A, GUCA2B, HMGCR, SLC12A3, ACTG1, ALB, FASLG, AIFM1, NPHS2, BGLAP, HADH, EDN3, CLIC5, RHOA, PLEKHH2, HSPA8, AGT, CTNNB1, APOE, APOA2, BAX, BIRC5,
AVP, PTK2, EZR, BCAT2, MAPK3, NPPA, C3, CD36, ATP2A2, CD44, FN1, VCAN, MYH10, NOS3, POLB, CASP3, KDR, TTR, XDH, CTSL, NOS1, FAT1, MSN, RARA, SLC12A1,
KRT7, PRDX3, PTH, PDPN, FSHB, DDC, BCL2, APEX1, PODXL, ACE, FAS

Gene set: Puromycin Aminonucleoside
Link: http://ctdbase.org/detail.go?type=chem&acc=D011692
